# DLX2 (distal-less homeobox 2)

Organism: Homo sapiens
Source: ChEA3 tissue library, innate immunity
Content: genes co-expressed with the factor in samples of this tissue

Co-expressed genes (300):
HNRNPCP1, MRPS31P2, TRIM75, PTP4A2P1, INTS2, RP11-35N6.6, FNDC7, ANKRD31, OOSP1, PCF11, GOLGA6A, RP11-2C24.5, SNAPC1, NPY1R, C1orf116, SLC25A31, RP11-104H15.12, KRTAP5-1, NUTM2F, YTHDF3, TNFRSF10D, HSD11B2, GAGE10, LNP1, TUFT1,
CDKL4, RPS15AP36, GOLGA6B, WASHC2A, CTD-2666L21.1, DNAJA1, MYH2, TRIM64EP, CTRB2, NAALAD2, POLR2A, HMGB1P20, PCDH19, TPTE2, ELOVL4, CREBRF, GET4, PIWIL2, LVRN, MRPS15P1, MTFR2, RPSAP44, GHC-602D8.2, BPTF, WASHC2C,
SBNO1, HSFY3P, AFF4, WNT11, BEND3P3, TRIM64, TIGD3, LRRC66, STAG1, YTHDF1, BAAT, C2orf66, CFAP53, OVGP1, ATP6V1C1, KLHL15, CEP162, HMMR, IRS4, GAL3ST1, RP11-175I6.1, SRRT, EIF3A, ZC3H18, CNTF,
IMPG1, ZNF367, RPSAP52, SRD5A2, RRAGC, CUL3, PPM1D, ZBTB11, DNA2, AC006486.9, LGR5, MAGEB17, HRK, ANKRD26P1, SIRT1, ZNF721, TINCR, KLHL24, OVOL3, HSP90AB1, SPDYA, SNX16, AC018804.6, RP11-849F2.7, HSPA4,
OR2H2, CYP2U1, ATAD5, RP11-50D9.4, LMTK2, AP000648.6, CFAP20, SOST, TNXB, LATS2, ZBTB2, SLC25A52, NPIPB7, GRTP1, VN1R67P, SCML2, POU1F1, TEKT1, DAMA-236L13.19, LIN52, MAP3K19, TGM4, PARD6G, PLA2G12B, ADAM5,
COX11P1, ZKSCAN8P2, RP11-589C21.2, BHLHA15, TTC41P, TTC36, SLC25A20P1, SSXP10, GPRC5C, PPM1AP1, LARP4, OIT3, IL31, HAO2, TOP1, DNAH10, TXLNG, CHD2, PSPC1, MARK2P6, MED1, UCP1, RSL1D1, SUPV3L1, FNIP1,
RMND5A, NPM1, RP11-428P16.2, GRIN2C, NOAZFP, SENP3-EIF4A1, AC010731.4, SNIP1, YTHDC1, HOXC13, SPPL3, HNRNPC, MEX3C, RRN3, RNASEH1P1, METAP2, FGF18, SON, CH507-236L23.2, CH507-338C24.2, BEST2, GARIN1A, IKZF5, RP11-296L22.7, PYY,
B3GNT4, NPIPB9, RP11-407N17.3, TMPRSS9, LRRIQ4, CYCSP32, THAP1, SEPTIN14P12, NPIPB6, CAMSAP3, ACRV1, MYH1, RIOK3, SLC10A5, MAGEA6, NAA16, SCAF8, KIF18A, CCNT1, OLFM5P, RSPH4A, HSPH1, OPALIN, FGF2, ASH1L,
UBR5, ATF1, PLK2, RPL23AP80, SIX4, KCTD8, JPH1, CHKA, SFPQ, SMC4, CTB-134H23.2, DEPDC1, KRT18P17, BCRP3, GLYR1, OR6E1P, ZKSCAN8P1, ENTPD3, KRT8P11, DNAJC8, C5orf34, RRP15, DADB-110M10.7, XXBAC-BPG32J3.19, CEP95,
CFAP210, UTP20, TBC1D15, AC073052.1, HPX, DNAJC27, PDZK1, KRTAP5-2, PUM1, NFAT5, DCAF4L2, TPRX2, SPART, KHSRP, GPR62, PSMD12, AC017104.4, ZNF322, ERCC6L, GDF9, HNRNPM, RP11-358N4.6, SAP130, RBBP6, KHDC4,
USP7, NOP56, TAF3, RP11-313I2.7, EVPLL, EP300, ARL5AP3, ERAS, TMEM81, TET3, HELQ, RP11-40H19.1, RP11-61N20.3, DNAJA1P6, AQP10, SLC25A17, AP001331.1, METTL21C, GAST, TBCAP3, RAB21, PKD1L3, H2BC20P, ATF4P4, ATG14,
DDN, FUBP1, TSC1, YBX1P2, ATF4, PAXBP1, CKAP2P1, PCDHAC1, UBAP2, KIF14, CIART, ZNF211, NPM1P39, CDCA2, TEX10, CRY1, RP11-407N17.2, ALX1, KANSL1, GJC2, IQCJ-SCHIP1, CSPP1, LY6G6D, HSP90AB2P, ZNF670
